# somatic cell DNA recombination

Organism: Arabidopsis thaliana
Source: Gene Ontology annotations
Aspect: biological process
Evidence codes: IBA biological aspect of ancestor; IEA electronic annotation; IMP mutant phenotype

Recombination occurring within or between DNA molecules in somatic cells.

Genes annotated directly (10):
- AT5G63370 (Protein kinase superfamily protein): acts upstream of or within, IMP PMID:32047050
- INO80 (DNA helicase INO80-like protein): acts upstream of or within, IMP PMID:15525519
- NAP1;1 (nucleosome assembly protein1;1): involved in, IMP PMID:22534127; IBA
- NAP1;2 (nucleosome assembly protein 1;2): involved in, IMP PMID:22534127; IBA
- NAP1;3 (nucleosome assembly protein 1;3): involved in, IMP PMID:22534127; IBA
- NRP1: involved in, IMP PMID:22534127; IEA
- NRP2 (NAP1-related protein 2): involved in, IMP PMID:22534127; IEA
- RAD51C (RAS associated with diabetes protein 51C): acts upstream of or within, IMP PMID:16169964
- RAD51D (DNA repair RAD51-like protein): acts upstream of or within, IMP PMID:17360504
- SNI1 (negative regulator of systemic acquired resistance (SNI1)): acts upstream of or within, IMP PMID:17360504

Identifier: GO:0016444
Parent terms: is a DNA recombination
